Organism: Homo sapiens
Source: Orphanet rare diseases and associated genes

Associated genes (1):
- CHUK (component of inhibitor of nuclear factor kappa B kinase complex): disease-causing germline mutation(s), PMID:20961246

Disease: Fetal encasement syndrome
Fetal encasement syndrome is a rare, lethal developmental defect during embryogenesis characterized by severe fetal malformations, including craniofacial dysmorphism (abnormal cyst in the cranial region, hypoplastic eyeballs, two orifices in the nasal region separated by a nasal septum, abnormal orifice replacing the mouth), omphalocele and immotile, hypoplastic limbs encased under an abnormal, transparent, membrane-like skin. Additional features include absence of adnexal structures of the skin on the outer aspect of the limbs, as well as underdeveloped skeletal muscles and bones. Association with tetralogy of Fallot, horse-shoe kidneys and diaphragm and lung lobulation defects is reported.
Identifier: ORPHA:465824
Parent terms: is a Syndrome with limb malformations as a major feature; is a Genetic syndrome with limb malformations as a major feature
